Smad4 (SMAD family member 4)
Mus musculus, TransmiR v3, literature

Activated microRNAs (10):
- mmu-mir-106b: PMID 24349434
- mmu-mir-124a: 3T3-L1, Luciferase reporter assay; PMID 30576242
- mmu-mir-208a: PMID 22941949
- mmu-mir-25: feedback loop; PMID 24349434
- mmu-mir-26a-1: Mesenchymal stem cells, EMSA, ChIP; PMID 31921861
- mmu-mir-34a: EL4, ChIP; PMID 35286917
- mmu-mir-375: Mesenchymal stem cells, EMSA, ChIP; PMID 31921861
- mmu-mir-93: feedback loop; PMID 24349434
- mmu-mir-96: PMID 25531317
- mmu-mir-96 : PMID 25531317

Repressed microRNAs (1):
- mmu-mir-675: mouse cardiac fibroblasts, ChIP, Luciferase reporter assay; PMID 30953355

Regulated microRNAs, direction not stated (1):
- mmu-mir-21: PMID 25130469
